# ROTTLERIN

Organism: Homo sapiens
Source: Probes & Drugs

Targets (26):
- MAPKAPK2 (MAPK activated protein kinase 2): biochemical pActivity 5.27
- MEN1 (menin 1): biochemical pActivity 5.3
- WDR48 (WD repeat domain 48): biochemical pActivity 5.1
- EEF2 (eukaryotic translation elongation factor 2): biochemical pActivity 5.28
- PTPN11 (protein tyrosine phosphatase non-receptor type 11): biochemical pActivity 4.9
- NPSR1 (neuropeptide S receptor 1): biochemical pActivity 6.0
- BLM (BLM RecQ like helicase): biochemical pActivity 4.5
- PMP22 (peripheral myelin protein 22): biochemical pActivity 4.32
- MAPKAPK5 (MAPK activated protein kinase 5): biochemical pActivity 5.72; cellular pActivity 5.72
- AMPC: biochemical pActivity 5.22
- EEF2K (eukaryotic elongation factor 2 kinase): biochemical pActivity 5.28
- RUVBL1 (RuvB like AAA ATPase 1): biochemical pActivity 5.0
- ALDH1A1 (aldehyde dehydrogenase 1 family member A1): biochemical pActivity 4.68
- FTL (ferritin light chain): biochemical pActivity 4.62
- MDH2 (malate dehydrogenase 2): biochemical pActivity 6.16
- GMNN (geminin DNA replication inhibitor): biochemical pActivity 5.4
- POLB (DNA polymerase beta): biochemical pActivity 4.65
- MAPT (microtubule associated protein tau): biochemical pActivity 4.85
- USP1 (ubiquitin specific peptidase 1): biochemical pActivity 5.1
- LMNA (lamin A/C): biochemical pActivity 5.05
- KMT2A (lysine methyltransferase 2A): biochemical pActivity 5.3
- CTRB1 (chymotrypsinogen B1): biochemical pActivity 4.6
- KDM4E (lysine demethylase 4E): biochemical pActivity 4.5
- RECQL (RecQ like helicase): biochemical pActivity 4.45
- KCNH2 (potassium voltage-gated channel subfamily H member 2): activator; biochemical pActivity 6.5
- PRKCD (protein kinase C delta): inhibitor; biochemical pActivity 5.52
